Organism: Homo sapiens
Source: miEAA, NPInter mature

microRNAs (8):
hsa-miR-1204, hsa-miR-654-3p, hsa-miR-4265, hsa-miR-296-3p, hsa-miR-541-3p, hsa-miR-4296, hsa-miR-1268a, hsa-miR-4322

microRNA set: HMG20B
